L-isoleucine:2-oxoglutarate transaminase activity
Macaca mulatta, Gene Ontology annotations

Catalysis of the reaction: L-isoleucine + 2-oxoglutarate = (S)-3-methyl-2-oxopentanoate + L-glutamate.

Identifier: GO:0052656
Synonyms: L-isoleucine aminotransferase activity; L-isoleucine-2-oxoglutarate transaminase activity
Parent terms: is a branched-chain-amino-acid:2-oxoglutarate transaminase activity
Aspect: molecular function
Evidence codes: IBA biological aspect of ancestor; IEA electronic annotation

Genes annotated directly (2):
- BCAT1 (branched chain amino acid transaminase 1): enables, IEA; IBA
- BCAT2 (branched chain amino acid transaminase 2): enables, IEA; IBA
